# positive regulation of axon regeneration (GO:0048680)

Organism: Homo sapiens
Source: miEAA, GO Annotations indirect mature

microRNAs (74):
hsa-miR-107, hsa-miR-1247-3p, hsa-miR-1268a, hsa-miR-1268b, hsa-miR-147a, hsa-miR-155-5p, hsa-miR-1827, hsa-miR-1910-3p, hsa-miR-29b-3p, hsa-miR-3154, hsa-miR-361-5p, hsa-miR-3612, hsa-miR-3616-5p, hsa-miR-3617-3p, hsa-miR-3691-5p, hsa-miR-374a-3p, hsa-miR-376b-5p, hsa-miR-376c-5p, hsa-miR-377-3p, hsa-miR-3929, hsa-miR-3939, hsa-miR-4282, hsa-miR-4327, hsa-miR-4434, hsa-miR-4455,
hsa-miR-4478, hsa-miR-4516, hsa-miR-4537, hsa-miR-455-3p, hsa-miR-4649-3p, hsa-miR-4662a-5p, hsa-miR-4722-5p, hsa-miR-4752, hsa-miR-4768-3p, hsa-miR-4793-3p, hsa-miR-4795-5p, hsa-miR-485-5p, hsa-miR-5010-3p, hsa-miR-508-5p, hsa-miR-511-3p, hsa-miR-5191, hsa-miR-545-3p, hsa-miR-548q, hsa-miR-551b-5p, hsa-miR-5703, hsa-miR-573, hsa-miR-574-5p, hsa-miR-588, hsa-miR-6499-3p, hsa-miR-650,
hsa-miR-6511a-5p, hsa-miR-6512-3p, hsa-miR-6516-5p, hsa-miR-659-3p, hsa-miR-665, hsa-miR-6720-5p, hsa-miR-6746-5p, hsa-miR-6770-5p, hsa-miR-6771-5p, hsa-miR-6808-5p, hsa-miR-6818-5p, hsa-miR-6849-3p, hsa-miR-6867-5p, hsa-miR-6884-5p, hsa-miR-6893-5p, hsa-miR-7114-5p, hsa-miR-7160-5p, hsa-miR-766-3p, hsa-miR-7703, hsa-miR-8056, hsa-miR-8068, hsa-miR-8485, hsa-miR-9-5p, hsa-miR-940
